TG(14:0/20:4(8Z,11Z,14Z,17Z)/20:3(5Z,8Z,11Z))
Homo sapiens, Harmonizome dataset HMDB Metabolites of Enzymes

Link: http://www.hmdb.ca/metabolites/HMDB42823
Set type: metabolite
Association: protein-metabolite associations by manual literature curation
Measurement: association by literature curation

Genes (34):
MGLL PNLIPRP1 CD36 CPT1B CES1 P4HB MOGAT1 APOC3 MOGAT3 LIPE LIPG MTTP DGAT2 PNLIP LIPA LIPF APOE APOA1 LPL CPT1A PNPLA4 LIPC MOGAT2 APOB CEL
APOA4 PNLIPRP2 DGAT1 CETP PNPLA3 SLC27A1 CPT2 APOA5 PLB1
